Gene set: Renal Insufficiency (part 1 of 2)
Species: Homo sapiens
Database: Harmonizome dataset CTD Gene-Disease Associations
Link: http://ctdbase.org/detail.go?type=disease&acc=MESH:D051437
Set type: disease
Association: gene-disease associations by manual literature curation
Measurement: association by literature curation

Genes (3388):
SERPINB6, CYP24A1, EDN1, APOE, ACE, MME, EPO, IFNG, INS, IFNA2, AGT, TNF, CASP3, IL6, IL1B, CYP3A4, BCL2, BAX, CCL2, CAT, TGFB1, HMOX1, SOD2, CXCL8, RELA,
ABCB1, VEGFA, NOS2, REN, MAPK1, PTGS2, MAPK3, JUN, TP53, FOS, ABCC2, DDIT3, AKT1, ICAM1, IL10, BCL2L1, ALB, SPP1, FASLG, ABCC3, CASP9, VCAM1, FAS, PPARG, NFKBIA,
CYP2C9, SERPINE1, CASP8, IGF1, NFKB1, NOS3, GSTP1, MMP2, CDKN1A, PARP1, EGR1, ABCB11, MYC, SOD1, MPO, COL1A1, GSK3B, STAT3, IL1A, FN1, ABCG2, CLU, CCND1, HIF1A, CTNNB1,
ABCC1, TIMP1, NQO1, CDKN1B, CYP1A1, CYCS, PTGS1, MAPK8, NFE2L2, GADD45A, PPARA, APP, GSR, GCLC, SLC22A2, NPPA, ABCC4, NR3C1, GPX1, HSPA5, CYP1A2, H2AX, IL4, CXCL1, GSTM1,
MMP9, BIRC5, NPPB, MAPK14, CCL3, VIM, CYP2E1, TNFSF10, IL2, CD44, CASP7, NR1I2, CASP6, CRP, PCNA, ATF3, SLC22A1, G6PD, FGF2, GSTT1, CYP2D6, CDK2, EDNRB, CCN2, RB1,
PRL, CYP3A5, HSPA1A, SLC22A7, EGFR, ATP2A2, NPY, CYP2C8, ALDH1A1, UCP2, LEP, HSPD1, S100A9, COL1A2, TNFRSF10B, F3, CCL5, POMC, LHB, CXCL10, ACTA2, UGT1A1, MAPK9, TNFRSF11B, SLC22A6,
BDNF, TIMP2, MAOA, CXCL2, PLAT, CYBA, BAD, BIRC3, TLR4, CCNB1, GJA1, BIRC2, XBP1, MGMT, NGF, CALR, ID2, HSPA8, ATP1A1, CAV1, DUSP1, SLC22A8, IGF1R, HAVCR1, CDK1,
CYBB, NCF1, APOB, ALDH2, CP, CSF2, PLAU, CFLAR, MAP2K1, IRS1, PPARGC1A, MMP1, PLA2G4A, HMGB1, CD36, GDF15, BAK1, GCLM, EIF4EBP1, FASN, CDH1, HSPB1, CALCA, PRKCD, SPARC,
CEBPB, MAP2K2, GFAP, KCNH2, MKI67, EGF, ATF4, CCNA2, ACO2, UGT1A6, PPP1R15A, TNFSF11, APOA1, HMGCR, GPX3, UNG, CDK4, TGFB2, MYH6, LPL, IL12B, SELE, AIFM1, DKK1, RAC1,
NUPR1, SCD, CDC6, BID, ERBB2, E2F1, XIAP, LCN2, SP1, CREB1, NOS1, CEBPA, ANXA1, CD14, COL3A1, KDR, RGS2, GLUL, SLC2A3, STAT1, S100A8, PGD, HSD11B2, BBC3, SLC12A1,
MCL1, SGK1, SNCA, AKR1B1, CCND2, TRIB3, CDKN2A, HGF, TYMS, MDM2, AQP2, VDAC1, LGALS3, KRT8, TOP2A, HPGD, INSIG1, RUNX2, POR, MBP, CTSD, PKM, PRKCB, BGLAP, FOSL1,
SERPINB2, TAGLN, FLT1, SRC, ACHE, THBS1, CTSL, FSHB, ADIPOQ, CALB1, IGFBP5, TJP1, CTSB, ASNS, BTG2, COL4A1, IER3, PPP3CA, EDNRA, RRM2, CCN1, IL18, PPARD, GPT, ATM,
B2M, TAC1, CCND3, MT2A, IGFBP3, NRP1, PMAIP1, BMP7, ABCA1, EIF2AK3, ALDH3A1, IL1RN, TNFAIP3, CCNE1, PRKCE, VDR, EIF2A, TIMP3, ALPL, TPD52L1, GPX2, CASP12, ANXA2, ANXA3, CRYAB,
SLC2A1, ABCB4, ODC1, FYN, STAR, FDFT1, F2, CAPN2, AVP, GADD45B, CCNG1, CYP1B1, JUNB, EGR2, BCL2L11, GAPDH, GPNMB, FOSL2, PLG, FOXO1, ANGPTL4, C3, CCNB2, TF, PDGFRB,
HBEGF, HADH, MCM2, LDLR, PDGFB, TGFBR2, MMP3, PRC1, TFRC, BNIP3, UCHL1, BRCA1, TRIM2, GSTM2, DRD1, HSD17B4, NR3C2, SLC12A3, STAT6, STMN1, PPP2CA, MYH7, CYP2B6, APAF1, GSTA2,
MGLL, CASP4, MMP13, IKBKB, FOSB, ADM, ADRB1, SLC22A5, NPHS1, EPHX1, BMP4, TPM1, ANXA5, SLC22A9, PLAUR, NGFR, PECAM1, SLC2A2, SPHK1, S100A6, CHEK1, MT1A, SMAD2, KLF6, LOX,
RAF1, BTG1, CPT1A, DNMT1, G0S2, CDC25A, SLC20A1, TXNIP, VCAN, BIN1, JUND, FABP4, CASP2, NOX4, SAT1, HSPA9, TNFRSF1A, MCM7, AGTR1, SQSTM1, HSPA1B, CDC42, SCNN1A, SLC22A3, HSPE1,
PIR, ANGPT1, NR1I3, CDK5, SELL, TNFSF9, RGS4, KLK1, GAMT, IL23A, PTK2, TPI1, APEX1, HMGCS2, AQP3, GNAS, ITGA2, KNG1, OAT, TH, TGFA, ALAS2, ANXA4, PTEN, IL5,
IGFBP1, NR4A1, CYP2C19, HERPUD1, S100A11, ECHS1, PRDX2, NR0B2, XDH, HDAC1, ATF5, HNF4A, PDE4B, PRNP, PDGFA, G6PC1, SRXN1, KLF4, CREM, GSN, ANGPT2, CBS, DDIT4, CES2, ALDOA,
MGP, BTG3, CHEK2, SLC2A4, LDHB, CAMK2D, UBE2C, HSP90AA1, ME1, TFAP2A, HSPH1, AKAP12, CXCL12, SERPINH1, LDHA, TXNRD1, CAMK2A, CASP1, WIPI1, CA2, PGK1, INSR, ITGB1, MCAM, TYMP,
MCM5, CDA, GSTA4, TK1, IL12A, GEM, MVP, HMGCS1, GSTM3, ADRB2, SLC22A4, SLC7A11, ACTB, FBXO32, DES, PDIA4, ABCC6, GHR, NBN, DPYSL2, MAP2K3, ASS1, IGFBP2, ENC1, CRH,
CYP11B2, PDK4, SLC3A2, TANK, HRAS, S100A4, DCXR, FADS1, BNIP3L, CKB, SREBF1, KLF5, UCP1, ARHGDIA, PDLIM7, EIF4A1, LIF, BECN1, AKT2, SPTAN1, TMSB4X, PIK3R1, PTHLH, TMPO, RPS6KB1,
ATF2, CCL20, CIDEB, IFITM1, DRD2, CITED2, ITPR1, KCNK1, NPR1, MAFF, GATA3, LMNA, DPYD, VGF, NFE2L1, ACKR3, CYP19A1, ACADM, EIF2S1, MAOB, RAD51, MCM4, PCK1, GSTA1, CBR1,
MTHFD2, SLC27A2, NT5E, SULT1A1, LMCD1, CX3CL1, ASL, WT1, CYP4A11, GLS, AR, DCN, JAK1, GAP43, F2R, PRLR, CCNE2, CHUK, DFFA, FKBP5, NFATC4, COL18A1, DUSP6, CTH, SLC15A1,
FTH1, FABP1, MSH6, BDKRB1, ALAD, PRDX1, VLDLR, KIF20A, SLC5A3, MAPKAPK2, OGDH, SFTPB, TXN, ACSL1, CDKN3, PLK1, CXCL5, TNC, TEK, SLC25A4, HSF1, IRF1, DIABLO, PRKCA, NAP1L1,
LAMB1, EMP3, S100A10, ARL6IP5, NIBAN1, FADS2, RFC3, ACIN1, CREBBP, RAD50, SPON1, HMGB2, GCG, TXN2, STC2, ADAMTS1, BDKRB2, CDK6, CYP7A1, PLIN2, BLM, TUBA1A, TAT, C1S, CD9,
ATP7A, LYN, AKR1C1, CD55, IGFBP4, ALDOC, FKBP1B, PHLDA2, RCAN1, EPOR, ATP6V1A, HSP90B1, HSD11B1, ARG1, PPIA, GPD1, AGTR2, TPD52, PTK2B, NAMPT, SLC10A1, ECI1, DECR1, MCM6, PON1,
CALD1, RYR2, IER5, AURKA, OLR1, ETS2, SDC2, LPIN1, INHBE, PTH, CXCR4, HSP90AB1, GPX4, ANKRD1, PA2G4, GRN, NUSAP1, DUSP4, PDCD5, RHOA, AKR1C2, ECH1, TRAF2, FDXR, ELF3,
SDC1, TGIF1, DNAJB1, INHBA, ID3, KRAS, MAP2K6, BBOX1, ITGB2, NRG1, TRPV6, HPCAL1, PPP1CA, NES, CD40LG, MAPT, RXRA, SLC5A5, MAP3K5, LBP, ATP5F1B, FST, CXCL9, ATP1B1, FABP3,
DEPP1, NINJ1, DDR1, TCF7L2, SRM, MTOR, TRIM38, BUB1B, KEAP1, BMP2, HLA-F, EIF3A, FBN1, ADRA1B, SCARB1, FOXO3, CYP27B1, MTR, DHFR, UROD, UGT2B7, GSTA3, HMGA2, GNAI2, SOX4,
HDC, TGFB3, GADD45G, EIF3B, MAP4K4, CPT2, PSEN1, TUBB3, ACOX1, ACADL, BACE1, UGT1A9, ACE2, WEE1, DUSP10, SELP, MAP2, LMNB1, SLC22A11, APOA2, RPS6, INHA, SHMT2, COL4A2, MAP3K1,
PCK2, ARC, RELN, GRIA3, NR2F2, NUCLEOLIN, IL2RA, CFTR, NCOA7, GLDC, SCT, CHAF1A, LSP1, SRGN, NDRG1, MAPK10, AK4, MT1X, NAT1, PDGFRA, BUB3, SLC23A2, PDPK1, AREG, CD68,
ATF6, INA, ACACB, COL6A3, OGG1, CD40, FTL, SKP2, ISYNA1, PXN, FANCD2, EIF4A2, F8, FGA, MYO6, PPP1R1B, ENO1, YWHAE, SLCO2B1, VASP, GFRA1, PIGA, THRA, NR1D1, ITGB4,
FHL2, FZD5, TPMT, REL, ATP2B1, TTK, TGFBR1, EPHX2, SLC4A4, BCL2L2, IHH, CROT, NDUFS2, CD2AP, CDKN1C, KRT18, WNT5A, LAMC2, EEF1A1, PHGDH, PKLR, PER2, SIRT1, CCL4, TNFRSF12A,
FMO1, ACTR3, TNFAIP8, KCND2, MARCKS, NCF2, S100B, AQP4, VCL, RASSF1, PDCD4, PSAT1, CDKN2C, MSH2, MT-CO1, MT3, GLO1, PTGIS, PLSCR1, PPL, TUBA4A, SLC16A1, POU5F1, CKM, BSCL2,
CLGN, DTYMK, PPM1A, CUBN, NR4A2, MAP1B, MTUS1, LGALS3BP, ITGA5, TAP1, ZWINT, CAPN1, GH1, HPRT1, RGS8, DMAC2L, PPP1CB, CYC1, SOD3, SLC29A1, ALOX5AP, MT1G, NPR3, NR2F1, TOB1,
SLC16A6, KPNA2, ALDH6A1, KIF23, SYT7, MMUT, NME4, VAT1, NFATC3, EIF4B, FKBP1A, CKAP2, GUCY1B1, PAICS, TMEM97, IL1R1, NPHS2, RGS17, AKR1C3, DHCR24, PON2, LTA, GBP2, ACTG2, FANCG,
CLIC1, MGST1, TRAP1, HSDL2, CYP26A1, CCNG2, SESN1, CD74, FCGR2B, CYP27A1, CDC25B, OSBPL10, NUCB2, NFKB2, AQP9, UBC, CST3, FSCN1, COL7A1, RUNX3, ZNF552, EPCAM, MYL9, AHR, EPAS1,
CD86, BPTF, ITGA3, H6PD, NASP, SLC46A1, PTH1R, RELB, UGCG, KIF2C, NEFH, CYP11A1, UGT1A10, PSAP, ACADVL, CSNK2A1, S100P, OSBPL8, RBM17, COL2A1, CFB, GAD1, SLC1A2, GSK3A, MAP3K7,
DBF4, CMBL, ERBB4, NDUFS8, HBB, ESR1, CENPF, PLCB1, RND1, ZFP36L1, OTC, IRAK2, NTF3, MMP7, LAD1, AIF1L, GRIN1, GABRA1, RPA3, SEC31A, PLPP2, SLC9A3, COL11A1, TNNI3, HSD17B2,
ACTN1, SERINC3, SLC22A12, SUCLG1, IFRD1, UGT1A8, CYP8B1, ACAA2, TPM3, PLCG1, ERBB3, NR5A2, PML, MUC1, LGALS1, CPN1, MAP7, AADAC, CTBP2, ARHGEF2, PPP1R2, TUFM, TRIM63, PCDH7, CACNA1C,
SERPINC1, EP300, HSPA2, BCAT1, MET, GGT1, EZR, IL33R, RARA, RAMP2, RAC2, PALLD, SERPINB1, CD34, DYNC1H1, MLLT11, ATP6AP2, ABAT, PHLDA3, ARNT, ACO1, IRS2, HCLS1, SH3YL1, CPSF6,
SFXN3, PHLDA1, ENTPD5, PRKACB, LOXL1, LAMC1, FOXQ1, BIK, CLDN1, JAK2, HMGN3, AURKB, FHL1, CYP3A7, GJB1, PHYH, DST, RAMP1, IRF9, GOT2, MMP14, TGM2, TLR2, FANCL, BUB1,
HTR2C, ERN1, GUSB, PMP22, CADPS2, VSNL1, TIPIN, ALAS1, DUT, ACAT1, DLK2, EDN3, RRM2B, ZFP36L2, ATP8B1, CAMK4, BAG3, CD38, PDIA3, NPM1, SLCO1B1, H1-10, GRM1, FMO2, EIF1AX,
PPP2R5A, RGS16, RORA, CANX, IGF2, NAT2, XRCC3, IGFBP7, BACH1, MDK, CCNA1, ETS1, RACGAP1, CLDN4, ACTA1, ILF3, SPTLC2, CD151, DNAJA1, PKNOX2, SUV39H1, NFKBIZ, NRIP1, PER1, ASPM,
NRF1, CDKN2B, GRB10, CSNK1A1, CAPG, PLK4, THRB, CD52, GAS7, ETFDH, ABCG5, SLC11A2, CCL7, AGER, PRDX3, RBP4, ISG15, LAMP2, DLD, ACSL5, RARB, MIF, PRMT2, CHTF18, RRAGD,
ECI2, KCND3, CFD, CTSK, DBI, ACP5, F5, CLTRN, CYFIP2, SCNN1B, H4C3, TCF3, TRIB2, DPYSL3, PCOLCE, IQGAP1, KLF9, UGT1A3, FAT1, SERPINA3, BARD1, PBK, IL13, NEFL, CREG1,
ADCY7, DPYSL4, SCNN1G, IL17RB, GBP1, ROCK1, XPC, ALDH7A1, TNFRSF19, PGF, VWF, NEDD9, TKT, HMMR, NEFM, CHAC1, RFTN1, CUL4A, EHHADH, SOCS3, TUBB, GPAM, TRIM26, ELF2, GAST,
PC, NCOA3, UBE2I, HNRNPA1, HDAC4, COTL1, FNBP1, ARF1, CNR1, BHLHE40, CCR2, ADORA2A, ELOVL6, STIP1, FBP1, LIPC, CREB5, PBX2, SLC44A1, GJA5, KDM4B, CDT1, CPE, SMOX, ABCD3,
ADH4, ORM1, TSC22D3, APOA4, RIPK2, SERPINA6, LGALS8, GZMA, SMAD7, TFAM, NME1, POSTN, SLC39A8, ADD3, TNFRSF1B, UGGT2, MAPK4, MMP16, PLXNB2, ACSS2, NET1, PSMC3IP, OCLN, BMAL1, SLC8A1,
TFPI2, SLC6A8, IL3, HTRA1, PENK, XRCC1, PLA2G2A, NFKBIB, RXRG, PTGR1, LSS, DNAJB9, COMT, SYNCRIP, MFGE8, AXL, KRT17, NFAT5, DBH, UCP3, GLIPR1, OGA, VEGFC, STK39, HTRA2,
LHX2, KIF3A, PRDX6, GRB7, MSMO1, CLDN11, SMAD3, PRR16, UGT2B17, GJB2, ABCC5, DNMT3B, BCL3, NEDD4L, SERPINE2, HOMER1, TFPI, RUNX1, SMPD1, PLA1A, GRK5, QSOX1, PBX1, ETFB, TM4SF1,
MT-CO2, APLP2, IL11, ABCG1, GAS6, PELO, TDRD7, GNAT1, ALDH3A2, COL6A1, HMOX2, ERP29, TAFA5, SMAD4, MSI1, ARRDC3, TNFRSF9, MYBL2, EEF2, MAP1LC3B, GOT1, TGFBI, GDNF, SLC4A1, CXADR,
STAT5B, PIK3R3, SLIT2, KAT2B, HIGD1A, CAD, GINS1, HLA-G, XRCC5, RPL6, ACACA, THBD, GSTT2, PRDM2, GPM6A, GRIN2B, TSC22D1, PTTG1, MAP3K6, PF4, LIG1, PGAM1, RRAD, MCM10, SESN2,
NFIL3, OXT, FGFR1, HSD3B1, HP, RBP1, ADIPOR2, CEACAM1, RFC2, APBB1IP, RAD51C, ENDOG, TIGAR, MGAT2, SHMT1, TRPM6, GPAT3, ARL4C, HEXA, CACNA1H, SLBP, KPNB1, SLC6A18, GNAI3, GDA,
ILK, RAI14, LYPLAL1, PLEKHG1, CSF1, ANPEP, FGF21, SLCO2A1, TP53INP1, PTP4A1, PARD3, TAX1BP3, POLQ, CXCL16, PEA15, ITGAM, ITGAV, HSPA4L, EXO1, MUCL1, PHF1, HDAC9, SLC7A5, BRCA2, DPP4,
CASR, BAMBI, SPON2, ENPP1, KL, NDRG2, SLC1A5, PLD1, PTGES, BRIP1, RUNX1T1, GALM, LYPLA1, CTNNAL1, GPR137B, LHFPL6, FGF23, CRYM, HINT1, CUL3, APOBEC3C, PSMB2, CSRP3, RAB31, SYP,
SLC2A5, ADORA1, PIK3CA, MND1, SLC25A24, PCBD1, TDG, SCN1B, HNRNPAB, EDN2, PGM3, ATP1A3, ITGB3BP, TNFAIP6, ARHGEF3, SRPX, CFI, OLFML3, RACK1, AK1, ASPH, SORT1, IFIT2, GINS2, STAT5A,
LCAT, CTSH, KIFC1, ADRA1D, MELK, SLC5A1, RPS19, ABLIM1, COX17, PRKCI, BST2, MAP1A, OS9, DCAF8, MTFR1, POU3F1, NCKAP1, MAGED1, TOR1A, SH3BGRL3, HEXIM1, POLD3, NUDT21, KITLG, SYTL1,
CD59, NQO2, RBM3, MAD2L1, ACAT2, EIF5, HEXB, GATA4, FKBP4, PPP3CB, CCNH, MEST, SGK2, P4HA2, CRY1, TOPBP1, BCHE, PDXK, RBBP4, AKR1D1, EPRS1, CLPX, GNG2, PRODH2, ANXA11,
GSTA5, SST, GLRX, CEBPD, ERRFI1, EHMT2, C1QBP, DACT1, APOM, CSE1L, TRIM16, CDH3, CD274, FGB, MAST4, B3GALNT2, LARS1, SLC6A4, TSHB, EEF1G, PRKDC, AHCY, GNB1, AOC1, NOLC1,
TCF4, NCOR1, ACTG1, PROC, CES1, TTR, FGF1, HES1, AKR7A3, EREG, KANK1, EFNA1, NAIP, RAD17, SFRP2, ERCC4, NOX1, WARS1, COL5A2, SHH, KYNU, GRIA2, HADHB, CSRP1, MYH10,
RNASEH2A, MAP4, DKK3, GRINA, ATP5F1D, SNX10, ATP2A1, UBE2B, PLP2, GFRA2, RHOQ, SLCO3A1, PELI1, AKR1B10, GAL, TMEM243, HSPA4, PEBP1, STC1, MX1, FABP2, SERPING1, ITGAL, NBL1, RGCC,
LRRC47, ABHD2, LRRFIP1, CDC42SE2, OGFOD1, MRM2, BICC1, PPP3R1, RBM34, PLCXD1, MEOX2, FAM171A1, ALDH9A1, BCL6, SLC19A1, PRKCZ, RFC1, UQCR11, SEPTIN4, BBS4, TBL1X, LEPR, LPAR1, MALAT1, OSMR,
MTTP, FMO5, HTR2A, EMP1, NR1H3, SLC1A1, EMP2, GART, ATAD2, HSD17B11, FZD1, CTTN, CDKN2D, RANBP1, TMSB10, GPER1, ASAH1, LCK, ALOX15, SLCO1A2, SLC14A2, GRIK5, NPC1L1, EIF4G3, KCNAB1,
GIPC1, HOOK1, MICAL1, ASIC3, UGDH, ADRB3, GSDME, RASGRP1, PINK1, IFI44, AK3, BMP1, DICER1, TMT1A, PTPN11, HTATIP2, MAP2K4, SLC40A1, ADRA2A, ATP6V1B1, TMTC2, THNSL2, NDUFA13, CDH2, LZTFL1,
STK17A, DNAJC9, MLLT3, PCCB, PNP, SLC25A20, PTMA, VIP, TERT, FANCI, PPIB, DSC2, MXI1, AGRN, CLDN7, HSPB6, NR4A3, HBP1, MXD1, KIF1B, TFAP4, ISLR, IGSF11, CHRDL1, SCCPDH,
HSPA12A, IDI1, RHOB, CALU, PDHB, AQP7, CTF1, CRIP1, TPM2, SOX18, PTMS, SLCO4A1, POU2F1, MASP1, RPL23, CRKL, CCAR1, TCF7, SP7, TNFSF13, SRI, DTX4, SEPHS1, GABRB3, PPP1R12A,
ALDH1A3, CRAT, PARK7, KIT, SOCS2, AQP1, CALM2, BASP1, CDCA7, CLCN3, ARHGDIB, SLC25A1, ACSL6, HK1, EIF5A, LIFR, SSX2IP, KLK3, KNL1, LRPAP1, KCNK2, TRIM28, FGF12, SDHC, GALNT3
